Organism: Saccharomyces cerevisiae
Source: YeastEnrichr library GO Cellular Component 2018
Set type: genes annotated to a Gene Ontology cellular component

Genes (19):
- EMP24 (Emp24p)
- EMP46 (Emp46p)
- EMP47 (Emp47p)
- ERP1 (Erp1p)
- ERP2 (Erp2p)
- ERP3 (Erp3p)
- ERP4 (Erp4p)
- ERP5 (Erp5p)
- ERP6 (Erp6p)
- ERV25 (Erv25p)
- GCS1 (GTPase-activating protein GCS1)
- GLO3 (ADP-ribosylation factor GTPase-activating protein)
- GNA1 (glucosamine 6-phosphate N-acetyltransferase)
- SEC21 (coatomer subunit gamma)
- SEC22 (SNAP receptor SEC22)
- UIP5 (Uip5p)
- VPS64 (Vps64p)
- YIF1 (protein transporter YIF1)
- YMD8 (Ymd8p)

Gene list: endoplasmic reticulum-Golgi intermediate compartment (GO:0005793)
